dTMP salvage
Escherichia coli K-12, Gene Ontology annotations

Any process which produces dTMP, deoxyribosylthymine monophosphate (2'-deoxyribosylthymine 5'-phosphate) without de novo synthesis.

Identifier: GO:0036198
Parent terms: is a dTMP biosynthetic process; is a pyrimidine deoxyribonucleotide salvage
Aspect: biological process
Evidence codes: IBA biological aspect of ancestor; IMP mutant phenotype

Genes annotated directly (1):
- tdk (thymidine/deoxyuridine kinase): involved in, IMP PMID:4228236; IBA
